Kinase: PAK4 (p21 (RAC1) activated kinase 4)
Species: Homo sapiens
Database: KEA3, Cheng.PPI library
Content: binding partners compiled by Cheng and colleagues

Interacting proteins (17):
- ITGAV (integrin subunit alpha V)
- YWHAG (tyrosine 3-monooxygenase/tryptophan 5-monooxygenase activation protein gamma)
- GRB2 (growth factor receptor bound protein 2)
- YWHAQ (tyrosine 3-monooxygenase/tryptophan 5-monooxygenase activation protein theta)
- DLST (dihydrolipoamide S-succinyltransferase)
- RAN (RAN, member RAS oncogene family)
- RAC1 (Rac family small GTPase 1)
- LRRK1 (leucine rich repeat kinase 1)
- ITGB5 (integrin subunit beta 5)
- LIMK1 (LIM domain kinase 1)
- S100A9 (S100 calcium binding protein A9)
- SFN (stratifin)
- YWHAB (tyrosine 3-monooxygenase/tryptophan 5-monooxygenase activation protein beta)
- FGFR2 (fibroblast growth factor receptor 2)
- YWHAZ (tyrosine 3-monooxygenase/tryptophan 5-monooxygenase activation protein zeta)
- POT1 (protection of telomeres 1)
- GATAD2A (GATA zinc finger domain containing 2A)
